GO term: hydrocarbon catabolic process
Species: Rattus norvegicus
Database: Gene Ontology annotations
Description: The chemical reactions and pathways resulting in the breakdown of a hydrocarbon, a compound consisting of carbon and hydrogen only.
Identifier: GO:0120253
Synonyms: hydrocarbon breakdown; hydrocarbon catabolism; hydrocarbon degradation
Parent terms: is a catabolic process; is a hydrocarbon metabolic process
Child terms with annotated genes: terpene catabolic process (2); naphthalene catabolic process (1)
Aspect: biological process
Evidence codes: ISO sequence orthology

Genes annotated directly (1):
- Ephx1 (epoxide hydrolase 1): acts upstream of or within, ISO

Further genes annotated to more specific terms (3):
Bco1, Cyp2f4, Bco2
